# embryonic morphogenesis

Organism: Bos taurus
Source: Gene Ontology annotations
Aspect: biological process
Evidence codes: IBA biological aspect of ancestor; IEA electronic annotation; ISS sequence or structural similarity

The process in which anatomical structures are generated and organized during the embryonic phase. The embryonic phase begins with zygote formation. The end of the embryonic phase is organism-specific. For example, it would be at birth for mammals, larval hatching for insects and seed dormancy in plants.

Genes annotated directly (2):
- YBX1 (Y-box binding protein 1): involved in, ISS
- YTHDF2 (YTH N6-methyladenosine RNA binding protein F2): involved in, ISS

Genes annotated directly: involved in, IBA (5):
EYA4, MSX2, MSX1, ROCK2, ROCK1

Genes annotated directly: involved in, IEA (8):
- FBN3 (fibrillin 3)
- ITGA8 (integrin subunit alpha 8)
- FBN2 (fibrillin 2)
- TMED2 (transmembrane p24 trafficking protein 2)
- MEGF8 (multiple EGF like domains 8)
- FLRT3 (fibronectin leucine rich transmembrane protein 3)
- TSLIG2 (tRNA splicing ligase complex subunit 2)
- HTR2B (5-hydroxytryptamine receptor 2B)

Further genes annotated to more specific terms (168):
BMP7, SIX4, DYNC2I1, COL7A1, SCRIB, NOTCH1, EFEMP1, HOXD3, HES1, MFAP2, ITGA4, PLXNB2, DLL1, SCX, NECTIN3, PHACTR4, FOXL2, SOX17, PLS1, HOXD11, HOXD9, NOTCH2, MEF2C, UGDH, CRB2,
COL12A1, ZNF281, PRICKLE1, SP9, DVL1, VANGL2, INTU, TGFB1, LAMB1, TH, IRX1, TMIE, RYR2, COL4A2, IRX3, EDNRA, DNAAF1, CHD7, ATP6V1B1, OTOP1, LRP2, NIPBL, NR4A3, TIFAB, HOXC11,
NOG, BRD3, DUSP5, NODAL, KDM6B, NEUROG1, HDAC1, OSR2, IHH, DUSP1, GATA4, HOXC9, MYO6, LRIG1, NECTIN1, TBX2, TMEM107, FOXC1, MMP9, LAMB3, WDPCP, IGF2, SLC39A12, MMP2, SOBP,
ITGA5, KCNQ1, SPARC, MFAP5, TRAF6, TBX18, CTR9, SMAD2, MIXL1, GREM1, LRIG3, DSCAML1, FZD5, MTHFD1L, ENG, SIX3, IRX2, DACT1, WNT5A, MESP2, FN1, CCDC40, ID2, SNAI1, FOXF2,
LMO4, MMP15, DEAF1, HOXA1, LMBRD1, IRX5, SETD2, TCF21, TFAP2A, FGFR2, EIF4A3, CELSR1, LAMA3, OSR1, MMP8, MICAL2, SIX2, DUSP2, AHDC1, GJA1, WHRN, TWIST1, KDF1, PPP1R35, DVL2,
LEO1, PROX2, MMP14, SALL1, SMO, TPRN, BMP4, FOXF1, HOXB4, AFF3, MESP1, MAP3K20, SIX1, SOD1, TBX20, EPHB2, COL2A1, INHBA, NEUROD1, MSGN1, DUSP4, OTX2, PRKRA, NPHP3, PDGFRA,
MYO3B, GATA3, PTCH1, HMGA2, PROX1, HOXA11, STRA6, FUZ, SOX7, SLC44A4, FOXH1, PAF1, TASOR, PRKACA, SHH, EOMES, HIPK2, HOXA3

Identifier: GO:0048598
Synonyms: embryonic anatomical structure morphogenesis
Parent terms: is a anatomical structure morphogenesis; part of embryo development
Child terms with annotated genes: lens placode formation (1); auditory receptor cell morphogenesis (5); embryonic heart tube morphogenesis (23); pericardium morphogenesis (4); optic vesicle morphogenesis (2); gastrulation (53); embryonic body morphogenesis (1); morphogenesis of embryonic epithelium (26); otolith morphogenesis (4); embryonic appendage morphogenesis (18); embryonic nail plate morphogenesis (1); inner ear morphogenesis (24); outer ear morphogenesis (2); middle ear morphogenesis (4); embryonic digit morphogenesis (10); embryonic organ morphogenesis (90); embryonic ectodermal digestive tract morphogenesis (1); embryonic hindgut morphogenesis (1); embryonic neurocranium morphogenesis (2); embryonic viscerocranium morphogenesis (2); semicircular canal morphogenesis (2); epiboly involved in gastrulation with mouth forming second (1); convergent extension involved in gastrulation (1); embryonic retina morphogenesis in camera-type eye (3); vestibular receptor cell morphogenesis (1); embryonic placenta morphogenesis (2); labyrinthine layer morphogenesis (1); mesodermal to mesenchymal transition involved in gastrulation (1); olfactory placode morphogenesis (2); cochlea morphogenesis (7)
